# BL8680 (MKL1)

Organism: Homo sapiens
Source: Harmonizome dataset NURSA Protein Complexes
Set type: protein complex
Association: protein-protein complex associations by identification of protein in complex recovered using IP-MS
Measurement: protein complex by immuno-precipitation followed by mass spectrometry

Genes (44):
- ACTG1 (actin gamma 1)
- ACTG2 (actin gamma 2, smooth muscle)
- BPIFB6 (BPI fold containing family B member 6)
- CUX1 (cut like homeobox 1)
- DCD (dermcidin)
- DDX21 (DExD-box helicase 21)
- DDX41 (DEAD-box helicase 41)
- DDX5 (DEAD-box helicase 5)
- EEF1G (eukaryotic translation elongation factor 1 gamma)
- FLNA (filamin A)
- FNBP4 (formin binding protein 4)
- HNRNPU (heterogeneous nuclear ribonucleoprotein U)
- HSP90AB1 (heat shock protein 90 alpha family class B member 1)
- HSPA1B (heat shock protein family A (Hsp70) member 1B)
- HSPA5 (heat shock protein family A (Hsp70) member 5)
- HSPA6 (heat shock protein family A (Hsp70) member 6)
- HSPA8 (heat shock protein family A (Hsp70) member 8)
- KIAA0753 (KIAA0753)
- LMNA (lamin A/C)
- LRRC1 (leucine rich repeat containing 1)
- MRTFA (myocardin related transcription factor A)
- MYH9 (myosin heavy chain 9)
- NUCLEOLIN (nucleolin multifunctional protein)
- NUMA1 (nuclear mitotic apparatus protein 1)
- PCBP2 (poly(rC) binding protein 2)
- PCMT1 (protein-L-isoaspartate (D-aspartate) O-methyltransferase)
- PDCD10 (programmed cell death 10)
- PNPLA1 (patatin like domain 1, omega-hydroxyceramide transacylase)
- POLDIP3 (DNA polymerase delta interacting protein 3)
- POLR2E (RNA polymerase II, I and III subunit E)
- PRPF19 (pre-mRNA processing factor 19)
- RPL7 (ribosomal protein L7)
- RPS3 (ribosomal protein S3)
- RPS4X (ribosomal protein S4 X-linked)
- RPS8 (ribosomal protein S8)
- STRC (stereocilin)
- TARDBP (TAR DNA binding protein)
- TOP2A (DNA topoisomerase II alpha)
- TUBA3E (tubulin alpha 3e)
- TUBB (tubulin beta class I)
- TUBB2A (tubulin beta 2A class IIa)
- TUBB4B (tubulin beta 4B class IVb)
- TUBB6 (tubulin beta 6 class V)
- WTAP (WT1 associated protein)
